# PMC3348545-NIHMS263168-supplement-3.pdf-381-RFX1 RFX1

Organism: Homo sapiens
Source: Enrichr library Rummagene transcription factors
Set type: gene sets mined from supplementary tables of open-access papers
Resource: https://rummagene.com/

Genes (42):
- ASF1B (anti-silencing function 1B histone chaperone)
- SYDE1 (synapse defective Rho GTPase activating protein 1)
- TECR (trans-2,3-enoyl-CoA reductase)
- DNAJB1 (DnaJ heat shock protein family (Hsp40) member B1)
- WIZ (WIZ zinc finger)
- OR10H4 (olfactory receptor family 10 subfamily H member 4)
- HACL2 (2-hydroxyacyl-CoA lyase 2)
- GIPC1 (GIPC PDZ domain containing family member 1)
- PGLYRP2 (peptidoglycan recognition protein 2)
- ADGRL1 (adhesion G protein-coupled receptor L1)
- OR10H2 (olfactory receptor family 10 subfamily H member 2)
- PKN1 (protein kinase N1)
- IL27RA (interleukin 27 receptor subunit alpha)
- AKAP8L (A-kinase anchoring protein 8 like)
- PRKACA (protein kinase cAMP-activated catalytic subunit alpha)
- OR7C1 (olfactory receptor family 7 subfamily C member 1)
- AKAP8 (A-kinase anchoring protein 8)
- ADGRE2 (adhesion G protein-coupled receptor E2)
- RLN3 (relaxin 3)
- CYP4F3 (cytochrome P450 family 4 subfamily F member 3)
- CYP4F22 (cytochrome P450 family 4 subfamily F member 22)
- SAMD1 (sterile alpha motif domain containing 1)
- NDUFB7 (NADH:ubiquinone oxidoreductase subunit B7)
- ADGRE5 (adhesion G protein-coupled receptor E5)
- CYP4F11 (cytochrome P450 family 4 subfamily F member 11)
- OR10H1 (olfactory receptor family 10 subfamily H member 1)
- OR10H3 (olfactory receptor family 10 subfamily H member 3)
- BRD4 (bromodomain containing 4)
- CYP4F12 (cytochrome P450 family 4 subfamily F member 12)
- OR7A10 (olfactory receptor family 7 subfamily A member 10)
- SLC1A6 (solute carrier family 1 member 6)
- EPHX3 (epoxide hydrolase 3)
- OR7C2 (olfactory receptor family 7 subfamily C member 2)
- OR7A2P (olfactory receptor family 7 subfamily A member 2 pseudogene)
- DDX39A (DExD-box helicase 39A)
- PTGER1 (prostaglandin E receptor 1)
- CYP4F2 (cytochrome P450 family 4 subfamily F member 2)
- OR10H5 (olfactory receptor family 10 subfamily H member 5)
- OR1I1 (olfactory receptor family 1 subfamily I member 1)
- OR7A17 (olfactory receptor family 7 subfamily A member 17)
- CASP14 (caspase 14)
- NOTCH3 (notch receptor 3)

Study: PMC3348545
